rRNA 3'-end processing
Homo sapiens, Harmonizome dataset GO Biological Process Annotations 2023

Any process involved in forming the mature 3' end of an rRNA molecule. (Gene Ontology, GO_0031125)

Link: http://amigo.geneontology.org/amigo/term/GO_0031125
Set type: biological process
Association: gene-biological process associations from curated gene annotations
Measurement: association by literature curation

Genes (10):
ERI1, ERI2, ERI3, EXOSC10, EXOSC2, EXOSC3, EXOSC7, EXOSC8, EXOSC9, RPS21
